Organism: Caenorhabditis elegans
Source: Alliance of Genome Resources disease annotations
Evidence codes: IEA electronic annotation

Associated genes (84):
- bec-1 (Beclin homolog): marker via orthology, IEA based on BECN1 (Hsa)
- cdk-4 (Cyclin-dependent kinase 4 homolog): marker via orthology, IEA based on CDK6 (Hsa) | implicated via orthology, IEA based on CDK4 (Hsa)
- aat-3 (Large neutral amino acids transporter small subunit 1): marker via orthology, IEA based on SLC7A5 (Hsa)
- egl-21 (Carboxypeptidase E): marker via orthology, IEA based on CPE (Hsa)
- arr-1 (Beta-arrestin arr-1): implicated via orthology, IEA based on ARRB2 (Hsa)
- cpr-8 (Peptidase C1A papain C-terminal domain-containing protein): marker via orthology, IEA based on CTSB (Hsa)
- lgg-2 (Protein lgg;Protein lgg-2): implicated via orthology, IEA based on MAP1LC3A (Hsa)
- mes-2 (Histone-lysine N-methyltransferase mes-2): implicated via orthology, IEA based on EZH2 (Hsa)
- usp-33 (Ubiquitin carboxyl-terminal hydrolase): implicated via orthology, IEA based on UBP8 (Sce)
- dep-1 (Receptor-type tyrosine-protein phosphatase dep-1): marker via orthology, IEA based on PTPRB (Hsa)
- lbp-8 (Fatty acid-binding protein homolog 8): marker via orthology, IEA based on FABP7 (Hsa)
- rpl-5 (Large ribosomal subunit protein uL18): implicated via orthology, IEA based on RPL5 (Hsa)
- ndrr-1 (Protein NDRG3): marker via orthology, IEA based on NDRG4 (Hsa)
- cpr-6 (Cathepsin B-like cysteine proteinase 6): marker via orthology, IEA based on CTSB (Hsa)
- toe-1 (HEAT repeat-containing protein 1 homolog): marker via orthology, IEA based on HEATR1 (Hsa)
- C05C9.1 (BPI2 domain-containing protein): marker via orthology, IEA based on Lbp (Rno); IEA based on LBP (Hsa)
- T19C3.5 (LBP/BPI/CETP family protein): marker via orthology, IEA based on Lbp (Rno); IEA based on LBP (Hsa)
- aspm-1 (Calponin-homology (CH) domain-containing protein): marker via orthology, IEA based on ASPM (Hsa)
- pole-1 (DNA polymerase epsilon catalytic subunit): implicated via orthology, IEA based on POL2 (Sce)
- chil-13 (GH18 domain-containing protein): marker via orthology, IEA based on CHI3L1 (Hsa)
- cpr-2 (Peptidase C1A papain C-terminal domain-containing protein): marker via orthology, IEA based on CTSB (Hsa)
- egl-36 (Potassium voltage-gated channel protein egl-36): marker via orthology, IEA based on KCNC2 (Hsa)
- F32H5.1 (Peptidase C1A papain C-terminal domain-containing protein): marker via orthology, IEA based on CTSB (Hsa)
- arx-1 (Actin-related protein 3): marker via orthology, IEA based on ACTR3 (Hsa)
- C55C3.1 (BPI2 domain-containing protein): marker via orthology, IEA based on LBP (Hsa)
- K03B8.6 (uncharacterized protein): marker via orthology, IEA based on MMP9 (Hsa)
- lbp-7 (Fatty acid-binding protein homolog 7): marker via orthology, IEA based on FABP7 (Hsa)
- chil-18 (GH18 domain-containing protein): marker via orthology, IEA based on CHI3L1 (Hsa)
- rme-2 (EGF-like domain-containing protein): implicated via orthology, IEA based on EGF (Hsa)
- cpr-4 (Cathepsin B-like cysteine proteinase 4): marker via orthology, IEA based on CTSB (Hsa)
- srp-6 (Serpin domain-containing protein): implicated via orthology, IEA based on Serping1 (Rno)
- idh-1 (Isocitrate dehydrogenase): implicated via orthology, IEA based on IDH1 (Hsa)
- let-60 (Ras protein let-60): marker via orthology, IEA based on KRAS (Hsa); IEA based on HRAS (Hsa) | implicated via orthology, IEA based on NRAS (Hsa)
- srp-8 (Serpin domain-containing protein): implicated via orthology, IEA based on Serping1 (Rno)
- ver-1 (Protein ver-1): implicated via orthology, IEA based on KDR (Hsa)
- frh-1 (Frataxin, mitochondrial): implicated via orthology, IEA based on FXN (Hsa)
- chaf-2 (CAF1B/HIR1 beta-propeller domain-containing protein): marker via orthology, IEA based on CHAF1B (Hsa)
- sek-1 (Dual specificity mitogen-activated protein kinase kinase sek-1): marker via orthology, IEA based on MAP2K3 (Hsa)
- lad-2 (Ig-like domain-containing protein;Neuroglian): marker via orthology, IEA based on L1CAM (Hsa)
- F59F5.3 (Protein kinase domain-containing protein): implicated via orthology, IEA based on PDGFRB (Hsa)
- W07B8.4 (Peptidase C1A papain C-terminal domain-containing protein): marker via orthology, IEA based on CTSB (Hsa)
- lbp-5 (Fatty acid-binding protein homolog 5): marker via orthology, IEA based on FABP7 (Hsa)
- chil-8 (GH18 domain-containing protein): marker via orthology, IEA based on CHI3L1 (Hsa)
- zmp-6 (Peptidase metallopeptidase domain-containing protein): marker via orthology, IEA based on MMP7 (Hsa)
- srp-2 (Serpin domain-containing protein): implicated via orthology, IEA based on Serping1 (Rno)
- zmp-5 (Peptidase metallopeptidase domain-containing protein): marker via orthology, IEA based on MMP2 (Hsa)
- cec-1 (Chromo domain-containing protein cec-1): marker via orthology, IEA based on CBX8 (Hsa); IEA based on CBX6 (Hsa), CBX7 (Hsa)
- ver-3 (Tyrosine-protein kinase receptor ver-3): implicated via orthology, IEA based on KDR (Hsa)
- chil-24 (GH18 domain-containing protein): marker via orthology, IEA based on CHI3L1 (Hsa)
- pvf-1 (Platelet-derived growth factor (PDGF) family profile domain-containing protein): implicated via orthology, IEA based on PDGFB (Hsa)
- cpr-1 (Gut-specific cysteine proteinase): marker via orthology, IEA based on CTSB (Hsa)
- enpp-1 (Ectonucleotide pyrophosphatase/phosphodiesterase C27A7.1;NUC domain-containing protein): marker via orthology, IEA based on ENPP1 (Hsa)
- usp-3 (Ubiquitin carboxyl-terminal hydrolase): implicated via orthology, IEA based on UBP8 (Sce)
- mek-2 (Dual specificity mitogen-activated protein kinase kinase mek-2): marker via orthology, IEA based on MAP2K2 (Hsa)
- cpr-3 (Cathepsin B-like cysteine proteinase 3): marker via orthology, IEA based on CTSB (Hsa)
- aat-1 (Large neutral amino acids transporter small subunit 1): marker via orthology, IEA based on SLC7A5 (Hsa)
- sta-1 (Signal transducer and activator of transcription 1): marker via orthology, IEA based on STAT3 (Hsa), STAT5A (Hsa); IEA based on STAT5A (Hsa)
- cpb-3 (Cytoplasmic polyadenylation element-binding protein 3): implicated via orthology, IEA based on Cpeb1 (Rno)
- lbp-6 (Fatty acid-binding protein homolog 6): marker via orthology, IEA based on FABP7 (Hsa)
- chil-15 (GH18 domain-containing protein): marker via orthology, IEA based on CHI3L1 (Hsa)
- cht-1 (putative endochitinase): marker via orthology, IEA based on CHI3L1 (Hsa)
- chil-23 (GH18 domain-containing protein): marker via orthology, IEA based on CHI3L1 (Hsa)
- agt-1 (Methylated-DNA--protein-cysteine methyltransferase): implicated via orthology, IEA based on MGMT (Hsa)
- chil-2 (GH18 domain-containing protein): marker via orthology, IEA based on CHI3L1 (Hsa)
- srp-7 (Serpin domain-containing protein): implicated via orthology, IEA based on Serping1 (Rno)
- C06E8.5 (Lipid-binding serum glycoprotein C-terminal domain-containing protein): marker via orthology, IEA based on LBP (Hsa); IEA based on Lbp (Rno)
- chil-11 (GH18 domain-containing protein): marker via orthology, IEA based on CHI3L1 (Hsa)
- swsn-9 (Bromo domain-containing protein): marker via orthology, IEA based on BRD7 (Hsa)
- ver-4 (Tyrosine-protein kinase receptor ver-4): implicated via orthology, IEA based on KDR (Hsa)
- shw-3 (BTB domain-containing protein): marker via orthology, IEA based on KCNC2 (Hsa)
- rpl-35A (Large ribosomal subunit protein eL33): marker via orthology, IEA based on RPL35A (Hsa)
- cpr-5 (Cathepsin B-like cysteine proteinase 5): marker via orthology, IEA based on CTSB (Hsa)
- akt-1 (Serine/threonine-protein kinase akt-1): implicated via orthology, IEA based on AKT3 (Hsa)
- lat-1 (Latrophilin-like protein 1): marker via orthology, IEA based on ADGRL4 (Hsa), Adgrl4 (Rno)
- chil-17 (GH18 domain-containing protein): marker via orthology, IEA based on CHI3L1 (Hsa)
- shw-1 (BTB domain-containing protein): marker via orthology, IEA based on KCNC2 (Hsa)
- aat-2 (Amino Acid Transporter): marker via orthology, IEA based on SLC7A5 (Hsa)
- akt-2 (Serine/threonine-protein kinase akt-2): implicated via orthology, IEA based on AKT3 (Hsa)
- age-1 (Phosphatidylinositol 3-kinase age-1): implicated via orthology, IEA based on PIK3CB (Hsa) | marker via orthology, IEA based on PIK3CB (Hsa), PIK3CD (Hsa)
- xnp-1 (Transcriptional regulator ATRX homolog): marker via orthology, IEA based on ATRX (Hsa)
- cpr-9 (Peptidase C1A papain C-terminal domain-containing protein): marker via orthology, IEA based on CTSB (Hsa)
- C27A7.3 (Ectonucleotide pyrophosphatase/phosphodiesterase C27A7.1;Ectonucleotide pyrophosphatase/phosphodiesterase C27A7.3): marker via orthology, IEA based on ENPP1 (Hsa)
- ndrr-2 (NDRG family member Related): marker via orthology, IEA based on NDRG4 (Hsa)
- F01G10.10 (BPI2 domain-containing protein): marker via orthology, IEA based on Lbp (Rno); IEA based on LBP (Hsa)

Further genes annotated to more specific terms (2):
eef-2, ncam-1

Disease: glioblastoma
A malignant astrocytoma characterized by the presence of small areas of necrotizing tissue that is surrounded by anaplastic cells as well as the presence of hyperplastic blood vessels, and that has material basis in abnormally proliferating cells derives from multiple cell types including astrocytes and oligondroctyes.
Identifier: DOID:3068
Synonyms: adult glioblastoma multiforme; GBM; glioblastoma multiforme; glioblastomas; grade IV adult astrocytic tumor; grade IV astrocytoma
Parent terms: is a malignant astrocytoma
Child terms with annotated genes: brain glioblastoma multiforme (2)
